erythema infectiosum
Xenopus laevis, Alliance of Genome Resources disease annotations

A viral exanthem that has material basis in Human parvovirus B19 (Erythroparvovirus primate1).

Identifier: DOID:8743
Synonyms: Fifth Disease
Parent terms: is a viral exanthem; is a Parvoviridae Infections; is a Erythema
Evidence codes: IEA electronic annotation

Associated genes (2):
- cdkn2b.L (cyclin-dependent kinase inhibitor 2B L homeolog): implicated via orthology, IEA based on CDKN2B (Hsa)
- cdkn2b.S (cyclin-dependent kinase inhibitor 2B S homeolog): implicated via orthology, IEA based on CDKN2B (Hsa)
